RABEPK (Homo sapiens): relations recorded in MSigDB transcription factor motif sets

RABEPK has its expression controlled by GABPA; GABPB2; PAX4; ZEB1.